# GO0042503 tyrosine phosphorylation of stat3 protein

Organism: Rattus norvegicus
Source: miEAA, miRWalk GO mature

microRNAs (1):
- rno-miR-494-3p
